Organism: Drosophila melanogaster
Source: FlyBase gene groups

Members (5):
- CG18659 (uncharacterized protein)
- Crag (Calmodulin-binding protein related to a Rab3 GDP/GTP exchange protein)
- pns (pinstripe)
- Rab3-GEF (Rab3 GDP-GTP exchange factor)
- Sbf (SET domain binding factor)

Gene group: Rab guanine nucleotide exchange factors - denn domain (RABGEF-DENN)
Identifier: FBgg0000337
Parent terms: subgroup of Rab guanine nucleotide exchange factors (RABGEF)
